Set: Non-Specifi Epileptic Encephalopathy
Species: Homo sapiens
Database: Enrichr library GeDiPNet 2023
Set type: genes associated with a disease
Resource: http://gedipnet.bicnirrh.res.in/

Genes (41):
GRIN2D PPP3CA SCN8A GABRG2 CYFIP2 DALRD3 SLC1A2 AP3B2 SCN3A TRAK1 CLTC AARS1 CACNA1A SZT2 SYNGAP1 STXBP1 ATP6V1A ARV1 NTRK2 NUS1 NECAP1 KCNB1 PARS2 CNKSR2 EEF1A2
DNM1 WWOX UBA5 GABRB2 GABRA5 CDK19 GABRA2 DHDDS SLC13A5 SYNJ1 YWHAG FGF12 ACTL6B HCN1 KCNA2 CACNA1B
